PCGF5 (polycomb group ring finger 5)
Homo sapiens, TransmiR v3, ChIP-seq

Level 2: binding at a promoter supported by high-throughput data (1):
- hsa-mir-4485
